GO0090080 positive regulation of mapkkk cascade by fibroblast growth factor receptor signaling pathway
Rattus norvegicus, miEAA, miRWalk GO mature

microRNAs (1):
rno-miR-214-3p
